renal hypomagnesemia 6
Drosophila melanogaster, Alliance of Genome Resources disease annotations

A hypomagnesemia characterized by autosomal dominant inheritance of severely lowered serum magnesium levels without other electrolyte disturbances or abnormalities in urinary magnesium excretion that has material basis in heterozygous mutation in the CNNM2 gene on chromosome 10q24.

Identifier: DOID:0060884
Synonyms: HOMG6
Parent terms: is a primary hypomagnesemia; is a renal tubular transport disease
Evidence codes: IEA electronic annotation

Associated genes (1):
- uex (unextended): implicated via orthology, IEA based on CNNM2 (Hsa)
